# ZNF366 (zinc finger protein 366) (part 1 of 2)

Organism: Homo sapiens
Source: TFLink, small- and large-scale evidence

Targets (4687):
A2M, AAAS, AACS, AAMDC, ABCB10, ABCB7, ABCB9, ABCC3, ABCC6, ABCD2, ABCF3, ABCG1, ABCG2, ABHD12, ABHD12B, ABHD16B, ABHD17B, ABHD18, ABI1, ABI3, ABR, ABRACL, ABTB1, ABTB2, ACAA2,
ACADM, ACAP3, ACAT2, ACBD3, ACBD5, ACBD7, ACCS, ACD, ACE2, ACHE, ACIN1, ACKR3, ACOD1, ACOT13, ACP2, ACP5, ACRBP, ACSL3, ACSM5, ACSS2, ACTB, ACTBL2, ACTG1, ACTL6A, ACTMAP,
ACTN3, ACTR2, ACTR3, ACTR8, ACVR1, ACVRL1, ADA2, ADAM10, ADAM12, ADAM28, ADAMTS1, ADAMTS10, ADAMTS3, ADAMTS6, ADAMTS7, ADAMTS9, ADAMTSL2, ADAP1, ADAR, ADAT3, ADCY3, ADCY6, ADCY7, ADCYAP1, ADD1,
ADD3, ADGRB1, ADGRD1, ADGRE1, ADGRE2, ADGRF3, ADGRG1, ADGRG5, ADGRL1, ADHFE1, ADI1, ADIPOR1, ADIPOR2, ADM, ADNP2, ADORA1, ADORA3, ADPGK, ADPRM, ADSS2, AEBP2, AFG3L2, AFTPH, AGBL5, AGFG1,
AGFG2, AGK, AGL, AGMAT, AGO2, AGO3, AGPAT1, AHCTF1, AHCYL2, AHDC1, AHRR, AHSA2P, AIF1, AIFM2, AIM2, AIMP1, AIP, AJUBA, AK1, AK3, AK8, AKAP10, AKAP11, AKAP13, AKAP3,
AKAP7, AKIRIN1, AKNA, AKR1A1, AKR1B10, AKR1D1, AKT3, ALCAM, ALDH1A2, ALDH1B1, ALDH3A2, ALDH3B1, ALDOA, ALG10, ALG10B, ALG13, ALG2, ALG8, ALK, ALKBH6, ALKBH8, ALOX15, ALOX5AP, ALOXE3, AMBN,
AMBRA1, AMD1, AMHR2, AMIGO1, AMIGO2, AMMECR1, AMMECR1L, AMN1, AMOT, AMOTL1, AMOTL2, AMPD2, AMPD3, AMPH, AMZ2, ANAPC13, ANAPC16, ANAPC5, ANG, ANGEL2, ANGPT4, ANGPTL4, ANK3, ANKEF1, ANKHD1,
ANKRD11, ANKRD12, ANKRD17, ANKRD22, ANKRD28, ANKRD34A, ANKRD36, ANKRD40, ANKRD42, ANKRD44, ANKRD50, ANKRD66, ANKUB1, ANLN, ANO10, ANO6, ANO7, ANP32A, ANP32B, ANPEP, ANTXR1, ANTXR2, ANXA2, ANXA5, ANXA6,
ANXA7, AP1G1, AP1G2, AP1M2, AP1S2, AP1S3, AP2A1, AP2M1, AP2S1, AP3B1, AP3B2, AP3D1, AP3M2, AP3S2, AP5M1, APBB1IP, APCDD1, APCDD1L, APEX1, APH1B, APOBEC3B, APOBR, APOD, APOH, APOL6,
APOLD1, APPBP2, AQP1, ARAP1, ARAP2, ARC, ARF3, ARF4, ARF5, ARF6, ARFGEF2, ARFIP1, ARHGAP10, ARHGAP15, ARHGAP21, ARHGAP22, ARHGAP24, ARHGAP25, ARHGAP27, ARHGAP31, ARHGAP4, ARHGAP40, ARHGAP45, ARHGAP5, ARHGAP9,
ARHGDIB, ARHGEF1, ARHGEF11, ARHGEF2, ARHGEF6, ARHGEF9, ARID1A, ARID1B, ARID2, ARID3A, ARID4B, ARID5A, ARID5B, ARIH1, ARK2N, ARL1, ARL11, ARL15, ARL2BP, ARL4C, ARL5C, ARL6IP4, ARL6IP5, ARL6IP6, ARL8B,
ARMC10, ARMC2, ARMC3, ARMC9, ARMCX2, ARMCX4, ARMH1, ARPC2, ARPC3, ARPC5, ARPC5L, ARPP19, ARPP21, ARRB2, ARRDC2, ARRDC3, ARRDC4, ARSB, ARSG, ASAP1, ASAP3, ASB2, ASB3, ASCC1, ASGR2,
ASH1L, ASH2L, ASPH, ASPHD1, ASPHD2, ATAD2, ATAD3C, ATE1, ATF2, ATF3, ATF5, ATF7IP, ATG10, ATG13, ATG3, ATG4B, ATG7, ATIC, ATL1, ATL2, ATM, ATN1, ATOH8, ATP11C, ATP1A1,
ATP1A3, ATP2A2, ATP2B1, ATP2B4, ATP2C1, ATP5MC2, ATP5MGL, ATP6AP1, ATP6V0A1, ATP6V0E2, ATP6V1A, ATP6V1B2, ATP6V1E1, ATP6V1E2, ATP6V1F, ATP6V1G2, ATP6V1G2-DDX39B, ATP8B3, ATP8B4, ATP9A, ATXN1, ATXN2, ATXN2L, ATXN3, ATXN7L1,
ATXN7L2, ATXN7L3, AURKA, AURKB, AUTS2, AVEN, AVL9, AXDND1, AXL, AZI2, AZIN1, B2M, B3GALNT2, B3GLCT, B3GNT5, B3GNT8, B4GALT6, B4GALT7, B4GAT1, B9D2, BAALC, BACE1, BACH1, BAD, BAG4,
BAIAP2, BAIAP2L1, BANK1, BAP18, BARX1, BASP1, BATF, BATF2, BATF3, BAX, BAZ2A, BAZ2B, BBC3, BBIP1, BBLN, BBX, BCAR1, BCDIN3D, BCL10, BCL11A, BCL2, BCL2A1, BCL2L11, BCL2L12, BCL2L13,
BCL2L2, BCL3, BCL6, BCL7A, BCL9L, BCO1, BCO2, BCORL1, BCS1L, BECN1, BEST1, BEST2, BEX2, BEX5, BFAR, BFSP1, BFSP2, BHLHE40, BHLHE41, BICD1, BICDL1, BICRA, BID, BIRC2, BIRC3,
BLK, BLM, BLOC1S1, BLOC1S2, BLTP2, BLTP3A, BLTP3B, BLZF1, BMAL1, BMF, BMI1, BMP1, BMP2K, BMP4, BMPR1A, BNIP3L, BNIPL, BOD1L1, BOLA1, BOLA3, BPHL, BPI, BPIFB4, BPIFC, BPNT1,
BPTF, BRAF, BRCA1, BRCC3, BRD2, BRD3OS, BRD4, BRD7, BRD8, BRD9, BRF2, BRI3, BRIX1, BRPF3, BRSK1, BRWD1, BRWD3, BST1, BTAF1, BTBD10, BTBD19, BTBD2, BTF3L4, BTG1, BTG2,
BTK, BTN2A1, BTN2A2, BTN3A2, BTRC, BUB1B, BZW2, C10orf67, C11orf91, C12orf42, C12orf57, C12orf76, C14orf93, C17orf58, C18orf54, C19orf12, C19orf81, C1D, C1GALT1, C1orf162, C1orf53, C1orf74, C1QA, C1QB, C1QL4,
C1QTNF1, C1QTNF5, C1QTNF6, C1RL, C20orf96, C21orf58, C2CD2L, C2CD3, C2CD5, C2orf15, C2orf42, C2orf92, C3, C4orf17, C4orf33, C4orf51, C5AR1, C5AR2, C5orf15, C6orf136, C6orf141, C6orf47, C6orf62, C8orf33, C8orf44,
C9, C9orf72, C9orf85, CA11, CA13, CA14, CAB39, CABLES1, CACNA1A, CACNA1C, CACNA1D, CACNA2D4, CACNB1, CACNB3, CACNB4, CACNG2, CACNG8, CADM1, CALCR, CALM1, CALM2, CALM3, CALML4, CALR, CAMK1,
CAMK1G, CAMK2B, CAMK2D, CAMK2G, CAMK2N1, CAMK4, CAMKK2, CAMSAP2, CAMSAP3, CAMTA1, CAND1, CANT1, CAPG, CAPN1, CAPN3, CAPN8, CAPRIN1, CAPS2, CAPZA2, CAPZB, CARD10, CARD11, CARD16, CARD17P, CARD8,
CARF, CARHSP1, CARMIL1, CARNMT1, CASC3, CASK, CASKIN2, CASP1, CASP10, CASP4, CASP7, CASP8, CASP9, CASS4, CAST, CASTOR1, CATSPERE, CATSPERG, CAVIN3, CBFA2T2, CBFB, CBLL1, CBX3, CBX5, CBX8,
CC2D1B, CCDC136, CCDC14, CCDC144A, CCDC158, CCDC171, CCDC184, CCDC28B, CCDC32, CCDC33, CCDC47, CCDC57, CCDC59, CCDC71L, CCDC77, CCDC83, CCDC85A, CCDC88B, CCDC88C, CCDC97, CCK, CCKBR, CCL1, CCL13, CCL17,
CCL19, CCL22, CCL24, CCL26, CCL3, CCL3L1, CCL4, CCL4L1, CCN1, CCN3, CCN4, CCNB1IP1, CCND2, CCND3, CCNG2, CCNH, CCNI, CCNJL, CCNK, CCNL1, CCNT1, CCNYL1, CCR1, CCR10, CCRL2,
CCSER1, CCT3, CCT5, CCT6A, CD101, CD163, CD163L1, CD1C, CD1E, CD2, CD200R1, CD22, CD244, CD248, CD274, CD276, CD28, CD300E, CD300LB, CD33, CD36, CD37, CD40, CD44, CD53,
CD55, CD58, CD59, CD70, CD72, CD74, CD82, CD84, CD86, CD8A, CDC20B, CDC23, CDC25A, CDC25B, CDC25C, CDC27, CDC40, CDC42, CDC42BPA, CDC42EP4, CDC42EP5, CDC42SE1, CDC42SE2, CDC50A, CDCA2,
CDH22, CDH5, CDHR3, CDK1, CDK12, CDK13, CDK16, CDK17, CDK18, CDK19, CDK4, CDK5RAP2, CDK6, CDK8, CDK9, CDKL1, CDKL3, CDKN1A, CDKN1B, CDKN2A, CDKN2AIP, CDKN2C, CDKN3, CDR2, CDT1,
CDV3, CDYL, CEACAM19, CEACAM21, CEACAM4, CEBPA, CEBPE, CELA2B, CELF1, CELF2, CELF4, CELF6, CENATAC, CENPK, CENPP, CENPT, CEP112, CEP131, CEP164, CEP170, CEP295NL, CEP350, CEP41, CEP57L1, CEP63,
CEP85, CEP85L, CEP95, CEPT1, CERS5, CERS6, CERT1, CES1, CFAP161, CFAP210, CFAP251, CFAP418, CFAP45, CFAP46, CFAP61, CFAP68, CFAP74, CFAP91, CFAP97D1, CFL1, CFLAR, CFP, CGGBP1, CGN, CHAF1A,
CHCHD7, CHCT1, CHD2, CHD5, CHD9, CHEK1, CHEK2, CHI3L2, CHIC2, CHID1, CHIT1, CHML, CHN1, CHP1, CHRAC1, CHRDL2, CHRM3, CHRNA2, CHRNA3, CHST12, CHST15, CHST2, CHST7, CHTF18, CIART,
CIC, CIITA, CIRBP, CIRSR, CISD3, CIZ1, CKB, CKLF, CKS1B, CLASP1, CLASP2, CLASRP, CLCN2, CLDN2, CLDN23, CLDN4, CLDN7, CLDND1, CLEC10A, CLEC2L, CLEC4A, CLEC4C, CLEC4E, CLEC4G, CLEC7A,
CLECL1, CLHC1, CLIC1, CLIC4, CLIP1, CLIP2, CLIP4, CLLU1-AS1, CLMN, CLMP, CLN3, CLN6, CLN8, CLPSL2, CLSTN3, CLTC, CLTCL1, CLVS2, CMAS, CMBL, CMC1, CMC2, CMC4, CMKLR1, CMTM3,
CMTM7, CNEP1R1, CNIH1, CNIH4, CNKSR3, CNN2, CNN3, CNNM4, CNOT12, CNOT2, CNOT6, CNOT6L, CNTNAP1, CNTNAP2, COG1, COG4, COL12A1, COL14A1, COL1A1, COL22A1, COL24A1, COL27A1, COL4A6, COL5A1, COL6A1,
COL6A3, COL7A1, COL8A1, COMMD1, COMMD3, COMMD3-BMI1, COMMD5, COMMD6, COMP, COP1, COPB1, COPS7A, COPZ1, COQ10A, COQ2, COQ5, COQ8A, COQ8B, CORO1C, CORO2A, COTL1, COX15, COX17, COX18, COX19,
COX20, COX5B, COX7A2L, CP, CPB1, CPD, CPEB2, CPEB3, CPLX2, CPM, CPNE2, CPNE8, CPT1C, CPT2, CPVL, CPXM1, CRABP2, CRACDL, CRACR2B, CRADD, CRBN, CRCP, CREB3L1, CREB5, CREBL2,
CREM, CRIP1, CRIPT, CRK, CRKL, CRLF1, CRTAM, CRTAP, CRTC2, CRX, CRYBB2, CRYBG2, CRYZL1, CSAD, CSE1L, CSF1, CSF1R, CSF2RA, CSF2RB, CSGALNACT1, CSK, CSNK2A2, CSNK2B, CSRNP1, CSRNP2,
CSRNP3, CSRP1, CST9, CSTB, CSTF1, CSTPP1, CT45A1, CT62, CTBP2, CTDNEP1, CTDSP2, CTDSPL, CTH, CTNNB1, CTNND1, CTNS, CTPS1, CTSB, CTSC, CTSH, CTSK, CTSZ, CTTN, CTTNBP2, CUEDC1,
CUEDC2, CUL1, CUL2, CUL3, CUL4B, CUL7, CUTC, CWF19L1, CX3CL1, CXCL16, CXCL2, CXCR2, CXCR4, CXXC1, CYB561, CYB561A3, CYBB, CYP26B1, CYP2A7, CYP2E1, CYP39A1, CYP4X1, CYREN, CYRIB, CYTH1,
CYTH2, DAAM1, DAB2, DACH1, DACT1, DAD1, DAGLB, DAP, DAP3, DAPK1, DAPK2, DARS1, DAXX, DBN1, DBP, DBT, DCAF10, DCAF12, DCAF6, DCDC2, DCHS1, DCN, DCP1B, DCSTAMP, DCTN4,
DCTPP1, DCUN1D1, DCUN1D2, DCUN1D3, DCUN1D4, DDB1, DDI2, DDN, DDX1, DDX39B, DDX3X, DDX42, DDX5, DDX59, DDX6, DDX60L, DEDD, DEGS1, DENND10, DENND1A, DENND1B, DENND2B, DENND2D, DENND3, DENND4B,
DENND4C, DENR, DEPDC4, DGCR8, DGKA, DGKG, DGLUCY, DHFR, DHPS, DHRS12, DHRS13, DHRS9, DHX29, DHX30, DHX32, DHX33, DHX38, DHX8, DIAPH2, DICER1, DIP2A, DIP2B, DIPK2A, DIXDC1, DKK2,
DKK3, DLAT, DLC1, DLD, DLEC1, DLEU7, DLG3, DLG4, DLGAP1, DLGAP4, DLGAP5, DLK2, DLX3, DMAC2L, DMC1, DMD, DMRT3, DMWD, DMXL2, DNAAF1, DNAH14, DNAI1, DNAJB1, DNAJB12, DNAJB2,
DNAJB4, DNAJB5, DNAJB6, DNAJC13, DNAJC19, DNAJC21, DNAJC22, DNAJC25, DNAJC25-GNG10, DNASE1L3, DNASE2, DNM1, DNM1L, DNM2, DNMT3A, DNTTIP1, DOCK10, DOCK11, DOCK2, DOCK3, DOCK8, DOK2, DOK3, DOK4, DOK7,
DOLK, DPAGT1, DPF1, DPF3, DPH3, DPH5, DPP4, DPP9, DPY19L1, DPY19L3, DPYSL2, DRAM1, DRAM2, DRC1, DRC10, DRC11L, DRC9, DRD2, DRG1, DSCAML1, DSE, DST, DSTN, DSTYK, DTD1,
DTNA, DUOX2, DUS2, DUSP1, DUSP10, DUSP15, DUSP16, DUSP2, DUSP22, DUSP3, DUSP5, DUSP6, DXO, DYM, DYNC2H1, DYNLL2, DYNLRB2, DYNLT1, DYNLT2, DYNLT3, DYNLT4, DYRK1A, DYRK2, DYRK4, DZIP1L,
E2F2, E2F3, E2F5, E2F6, EAF2, EBAG9, EBF1, EBF4, ECE1, ECHDC1, EDARADD, EDDM13, EDEM1, EEA1, EEF1A1, EEF2, EEIG1, EEIG2, EFCAB13, EFCAB14, EFCAB5, EFHB, EFHC1, EFL1, EFNA3,
EFNA5, EFR3A, EGLN1, EGLN2, EGR1, EGR3, EHBP1, EHD1, EI24, EID2, EIF1, EIF1B, EIF2A, EIF2AK1, EIF2AK4, EIF2B5, EIF3D, EIF3E, EIF3H, EIF4A1, EIF4A2, EIF4E3, EIF4EBP1, EIF4ENIF1, EIF4G2,
EIF4G3, EIF4H, EIF5, ELAC1, ELAVL4, ELF1, ELF4, ELFN2, ELK3, ELK4, ELL2, ELMO1, ELMO2, ELN, ELOVL1, ELOVL6, ELP3, ELP5, ELSPBP1, EMD, EMILIN2, EML2, EMP3, EMSY, ENAH,
ENC1, ENDOV, ENGASE, ENKUR, ENO1, ENO3, ENOSF1, ENPP2, ENPP3, ENSA, ENTPD1, EOLA1, EPAS1, EPB41L2, EPB41L3, EPB41L4A, EPC2, EPDR1, EPHB1, EPHB6, EPOR, EPS15, EPS15L1, EPS8, EPS8L1,
ERAL1, ERAP1, ERAP2, ERBB2, ERBB3, ERBIN, ERCC1, ERCC4, ERCC5, ERF, ERG, ERI2, ERICH1, ERICH5, ERICH6, ERLEC1, ERMARD, ERP29, ERV3-1, ESAM, ESPNL, ESR1, ESR2, ESRRA, ESYT1,
ESYT2, ETF1, ETFB, ETS1, ETS2, ETV3, ETV5, ETV6, EVA1B, EVI5, EVL, EWSR1, EXD1, EXOC1, EXOC2, EXOC3, EXOC5, EXOC6, EXOC6B, EXOSC3, EXOSC4, EXT2, EXTL2, EYA1, EYA4,
EZR, F11, FAAP100, FABP5, FABP6, FADS1, FADS2, FAF1, FAM107B, FAM110A, FAM111A, FAM120C, FAM131B, FAM133B, FAM13A, FAM149B1, FAM151B, FAM167A, FAM167B, FAM168A, FAM168B, FAM174B, FAM174C, FAM181A, FAM186A,
FAM204A, FAM20B, FAM20C, FAM218A, FAM228B, FAM234A, FAM241B, FAM53C, FAM78A, FANCA, FANCC, FANCE, FANK1, FAS, FASN, FASTK, FASTKD5, FBLIM1, FBLN1, FBN1, FBN2, FBXL13, FBXL14, FBXL19, FBXL5,
FBXO11, FBXO16, FBXO24, FBXO25, FBXO31, FBXO33, FBXO34, FBXO36, FBXO38, FBXO46, FBXW7, FCAMR, FCER1G, FCER2, FCGR2A, FCGRT, FCHO1, FCHSD1, FCMR, FCRLB, FDXACB1, FEM1B, FERMT3, FEZ1, FEZ2,
FFAR2, FFAR4, FGD4, FGF13, FGF7, FGFR1, FGFR1OP2, FGGY, FHIP1B, FHOD1, FIBCD1, FIGN, FILIP1, FIZ1, FKBP15, FKBP1A, FKBP1B, FKBP2, FKBP4, FKSG49, FLAD1, FLI1, FLOT1, FLT3, FLT4,
FMC1, FMN1, FMNL1, FMNL2, FNDC1, FNIP2, FOCAD, FOLR2, FOS, FOSL2, FOXF1, FOXK1, FOXK2, FOXM1, FOXN2, FOXN3, FOXO3, FOXO4, FOXP1, FOXP2, FOXP4, FPGS, FPR1, FPR2, FPR3,
FRAS1, FRMD4A, FRMD4B, FRMD5, FRYL, FSCN1, FSCN3, FSD1L, FSIP1, FST, FTH1, FTSJ3, FUCA1, FUNDC1, FUS, FUT4, FUT6, FUT8, FXR2, FXYD1, FXYD5, FXYD6, FXYD7, FYB1, FYN,
FZD1, FZD2, FZR1, G0S2, G3BP2, G6PC3, GAB1, GABARAPL1, GABBR1, GABRA2, GAD1, GADD45A, GADD45B, GAK, GAL3ST4, GALK1, GALNT12, GALNT6, GALNT8, GAMT, GAN, GAP43, GAPDH, GAPT, GARIN2,
GART, GAS2, GAS7, GASK1B, GATA3, GATA5, GATAD2B, GATB, GATM, GBA1, GBA2, GBGT1, GBP4, GCAT, GCC1, GCH1, GCHFR, GCNT2, GCNT3, GCSAM, GDAP2, GDE1, GDF11, GDI1, GDI2,
GEMIN6, GEMIN8, GET4, GFAP, GFI1B, GFM1, GFOD1, GFPT1, GFRA1, GFRA2, GGA1, GGA2, GGCX, GGPS1, GHRL, GIGYF2, GIPR, GJA5, GKAP1, GLA, GLCE, GLDC, GLE1, GLG1, GLI1,
GLI3, GLIPR1, GLIPR1L2, GLO1, GLUL, GLYAT, GM2A, GMDS, GMFG, GMPR2, GNA12, GNA13, GNAI1, GNAI2, GNAL, GNAQ, GNAS, GNB1, GNB2, GNB4, GNG2, GNG5, GNG8, GNL3, GNPDA2,
GNS, GOLGB1, GOLIM4, GOLM2, GON7, GORASP2, GOSR1, GOSR2, GPA33, GPANK1, GPAT3, GPATCH11, GPATCH8, GPBP1, GPBP1L1, GPC6, GPCPD1, GPD2, GPHN, GPN3, GPNMB, GPR132, GPR137, GPR141, GPR156,
GPR161, GPR162, GPR17, GPR34, GPR35, GPR4, GPR63, GPR82, GPR84, GPR85, GPRC5A, GPSM3, GPX3, GPX4, GRAMD1A, GRAMD1B, GRAMD2B, GRAMD4, GRB2, GRIK5, GRIN2B, GRIP1, GRK2, GRK3, GRM7,
GRN, GSAP, GSDMA, GSDMB, GSDMD, GSE1, GSG1, GSK3B, GSN, GSTA4, GSTO1, GSTO2, GTF2B, GTF2F1, GTF2H1, GTF2H4, GTF2I, GTF2IRD1, GTF2IRD2B, GTF3C2, GTF3C6, GTPBP10, GTPBP2, GTPBP3, GTPBP4,
GUCY2D, GVQW3, GXYLT1, GXYLT2, GYPC, GYS1, H1-10, H1-3, H1-4, H2AC21, H2AC4, H2AZ1, H2BC18, H2BC21, H2BC4, H2BC5, H2BC9, H3-3A, H4C1, H6PD, HACD2, HACE1, HADHA, HAL, HAMP,
HAPSTR1, HARBI1, HARS2, HAS2, HAX1, HBD, HBP1, HCFC1, HCRT, HDAC7, HDAC9, HDDC2, HDGFL2, HDHD3, HDLBP, HEATR5A, HEATR5B, HECTD2, HECW1, HECW2, HELLS, HELZ, HELZ2, HEPHL1, HERC1,
HERC3, HERC4, HERC5, HERC6, HES6, HEXB, HEXIM1, HEY2, HFE, HGD, HGF, HGSNAT, HHLA2, HIBADH, HIBCH, HINFP, HINT1, HIP1R, HIPK1, HIPK3, HIRA, HIVEP2, HJV, HK2, HK3,
HLA-A, HLA-DMA, HLA-DMB, HLA-DOA, HLA-DQA1, HLA-DRA, HLA-DRB5, HLA-F, HLX, HMBOX1, HMCN1, HMGA2, HMGB1, HMGB2, HMGCR, HMGN1, HMGN2, HMGN4, HMGN5, HNF1B, HNMT, HNRNPA1, HNRNPA2B1, HNRNPA3, HNRNPAB,
HNRNPC, HNRNPD, HNRNPF, HNRNPH1, HNRNPH2, HNRNPH3, HNRNPK, HNRNPL, HNRNPM, HNRNPUL1, HOMER1, HOMEZ, HOOK1, HOOK3, HOPX, HOXA1, HOXA13, HOXA2, HOXA9, HOXB5, HOXB9, HOXC13, HOXC5, HOXC9, HOXD11,
HPGDS, HPS5, HPS6, HPSE, HPX, HR, HRH1, HRH2, HRK, HS2ST1, HS3ST1, HSBP1L1, HSD11B1, HSD17B12, HSD17B13, HSD17B14, HSF4, HSPA13, HSPA1A, HSPA1B, HSPA1L, HSPA6, HSPA8, HSPD1, HSPE1,
HSPE1-MOB4, HTATSF1, HTR3A, HTR3D, HTR7, HUNK, HUS1, HYI, IAH1, IARS1, IBA57, ICA1L, ICAM1, ICE2, ID2, ID4, IDH1, IDNK, IDO1, IDS, IER2, IFFO1, IFI16, IFI27L2, IFI30,
IFIT2, IFNAR1, IFNB1, IFNGR1, IFNGR2, IFT38, IFT88, IGF1R, IGF2BP2, IGFBP6, IGFL3, IGFL4, IGLV3-19, IGSF6, IKBKE, IKZF1, IKZF4, IL10, IL10RA, IL11, IL12RB1, IL16, IL17RD, IL18BP, IL18R1,
IL19, IL1A, IL1B, IL1R1, IL1RAP, IL1RN, IL21R, IL36RN, IL38, IL3RA, IL40, IL4I1, IL4R, IL6R, IL7, IL7R, ILDR2, ILF2, ILRUN, IMMT, IMP3, IMP4, IMPA1, IMPDH1, INAVA,
ING1, ING3, INHA, INHBA, INKA2, INO80C, INO80E, INPP5B, INPP5D, INPP5F, INSRR, INSYN2B, INTS13, INTS14, INTS2, INTS4, INTS6, INTS8, INTS9, INTU, IP6K2, IPCEF1, IPO5, IPO7, IPO8,
IQCN, IQGAP1, IQGAP2, IQUB, IRAK3, IREB2, IRF2, IRF2BP2, IRF3, IRF4, IRF8, IRX3, IRX5, IRX6, ISCA2, ISG20, ISG20L2, ISL2, IST1, ISYNA1, ITFG1, ITGA1, ITGA11, ITGA2, ITGA3,
ITGA4, ITGA5, ITGA7, ITGAE, ITGAL, ITGAM, ITGAV, ITGB1, ITGB2, ITGB3BP, ITGB5, ITGB7, ITGB8, ITM2C, ITPKA, ITPKB, ITPR1, ITPR2, ITPRID2, ITPRIP, ITSN1, IVD, IVNS1ABP, IWS1, IZUMO4,
JADE2, JAK2, JAML, JARID2, JDP2, JMJD1C, JPH4, JPT1, JUN, JUNB, JUND, KALRN, KANK1, KANSL1, KANSL1L, KANSL2, KAT5, KAT6A, KATNBL1, KBTBD4, KBTBD7, KBTBD8, KCNA3, KCNA6, KCNA7,
KCNB1, KCNC3, KCNE1, KCNE2, KCNE3, KCNG1, KCNIP3, KCNJ10, KCNJ5, KCNJ5-AS1, KCNK1, KCNK15, KCNK6, KCNMA1, KCNMB1, KCNMB3, KCNN4, KCNQ1, KCNS3, KCNT1, KCTD17, KCTD19, KCTD21, KCTD9, KDM2A,
KDM2B, KDM3A, KDM4B, KDM5A, KDM5C, KDM6B, KDM7A, KHDRBS1, KIAA0319, KIAA0586, KIAA0930, KIAA1328, KIAA1586, KIAA1614, KIAA1755, KIAA2013, KIF13A, KIF1B, KIF2A, KIRREL1, KISS1, KLF11, KLF13, KLF2, KLF3,
KLF4, KLF5, KLF6, KLF7, KLHDC9, KLHL2, KLHL20, KLHL22, KLHL23, KLHL24, KLHL27, KLHL31, KLHL36, KLHL6, KLK10, KLK2, KLK4, KLK5, KLK6, KLRD1, KLRG1, KLRK1, KMO, KMT2A, KMT2B,
KMT2D, KMT2E, KMT5A, KNL1, KNSTRN, KNTC1, KPNA4, KPNA6, KPNB1, KRABD3, KRABD5, KRAS, KRCC1, KREMEN2, KRI1, KRT15, KRT18, KRT71, KRT75, KRT8, KRT80, KRTAP1-3, KRTAP16-1, KSR2, KYAT1,
KYAT3, KYNU, L1TD1, L2HGDH, L3MBTL2, L3MBTL3, LACTB, LAG3, LAMA3, LAMA4, LAMB1, LAMB2, LAMC1, LAMP1, LAMTOR1, LAMTOR4, LAP3, LAPTM5, LARGE1, LARP1, LASP1, LAT2, LAX1, LBH, LBR,
LCOR, LCP1, LCTL, LDAF1, LDAH, LDB1, LDB2, LDHA, LDHB, LDLRAD3, LDLRAD4, LDLRAP1, LEF1, LEKR1, LENG8, LFNG, LGALS1, LGALS12, LGALS3, LGALS9C, LGI4, LGR6, LHFPL2, LHFPL6, LHX1,
LHX9, LIG1, LILRA1, LILRB1, LILRB2, LILRB4, LIMA1, LIMCH1, LIMK1, LIMS1, LIMS2, LIN28B, LIN52, LIN54, LIN7B, LINC02898, LINC03042, LINS1, LITAF, LMBR1L, LMF1, LMLN, LMNA, LMNB1, LMO2,
LMO4, LMTK2, LNP1, LNX1, LNX2, LONRF1, LOXHD1, LOXL3, LPAR1, LPIN3, LPP, LPXN, LRATD2, LRBA, LRCH3, LRFN3, LRG1, LRIG1, LRIG3, LRIT3, LRMDA, LRP1, LRP12, LRP3, LRP6,
LRP8, LRRC25, LRRC27, LRRC28, LRRC34, LRRC36, LRRC4, LRRC4B, LRRFIP2, LRRK1, LRRK2, LRSAM1, LRTM1, LRTM2, LSM12, LSM5, LSM8, LSP1, LSS, LTA4H, LTAP1, LTB4R, LTBP1, LTBP3, LTBP4,
LTBR, LTC4S, LTN1, LUC7L3, LYAR, LYN, LYPD5, LYRM1, LYRM9, LYSMD1, LYSMD3, LYST, LYVE1, LZIC, LZTS2, M1AP, MACF1, MACIR, MAFF, MAFG, MAGEF1, MAGI1, MAGI2, MAK, MALT1,
MAML1, MAML2, MAML3, MAN1A2, MAN1C1, MAN2A2, MAP1LC3B, MAP1LC3B2, MAP1LC3C, MAP1S, MAP2, MAP2K2, MAP2K5, MAP2K6, MAP3K1, MAP3K11, MAP3K12, MAP3K13, MAP3K2, MAP3K20, MAP3K21, MAP3K7, MAP4K3, MAP4K4, MAP4K5,
MAP7D1, MAP7D3, MAPK14, MAPK4, MAPKAP1, MAPKAPK5, MARCHF1, MARCHF4, MARCHF5, MARCHF6, MARCHF7, MARCHF8, MARCHF9, MARCO, MARF1, MARK1, MARK2, MARK4, MARS1, MARVELD1, MARVELD3, MASP1, MAST2, MASTL, MAT2A,
MAT2B, MATK, MATR3, MAX, MAZ, MB, MBD3, MBD5, MBD6, MBNL1, MBOAT1, MBOAT4, MBOAT7, MBP, MCC, MCCC1, MCEMP1, MCL1, MCOLN3, MCRIP2, MCTP1, MCTP2, MCTS1, MCU, MCUB,
MCUR1, MDFIC, MDGA1, MDH1, MDK, MDM2, MDM4, MDN1, ME2, MECOM, MED12L, MED13L, MED14, MED16, MED23, MED27, MED30, MED6, MEF2A, MEF2C, MEF2D, MEGF11, MEGF8, MEI1, MEIKIN,
MEIS1, MEIS2, MEN1, MEPCE, MESP2, METAP2, METTL13, METTL17, METTL25, METTL25B, METTL9, MEX3B, MEX3C, MFAP2, MFN1, MFRP, MFSD1, MFSD12, MFSD2A, MFSD6, MFSD8, MGAT1, MGLL, MGRN1, MGST3,
MIA3, MIB1, MICAL2, MICAL3, MICALL1, MICB, MICU2, MIER3, MIGA2, MILR1, MINDY1, MINK1, MIR9-1HG, MITF, MKKS, MKNK1, MKNK2, MKRN2, MKS1, MLF2, MLKL, MLLT1, MLLT10, MLLT6, MLST8
